Organism: Xenopus tropicalis
Source: Alliance of Genome Resources disease annotations
Evidence codes: IEA electronic annotation

Associated genes (4):
- LOC116411669 (trafficking kinesin-binding protein 1-like): implicated via orthology, IEA based on TRAK1 (Hsa)
- hap1 (huntingtin-associated protein 1): implicated via orthology, IEA based on trak-1 (Cel)
- trak2 (trafficking protein, kinesin binding 2): implicated via orthology, IEA based on trak-1 (Cel)
- trak1 (trafficking protein, kinesin binding 1): implicated via orthology, IEA based on TRAK1 (Hsa), trak-1 (Cel)

Disease: developmental and epileptic encephalopathy 68
A developmental and epileptic encephalopathy characterized by progressive development of seizures starting in infancy, developmental delay, axial hypotonia, spasticity of the limbs, clonus, and cortical atrophy that has material basis in homozygous or compound heterozygous mutation in the TRAK1 gene on chromosome 3p22.1.
Identifier: DOID:0112204
Synonyms: DEE68; early infantile epileptic encephalopathy 68; EIEE68; TRAK1-RELATED CONDITION
Parent terms: is a early infantile epileptic encephalopathy; is a autosomal recessive disease; is a developmental and epileptic encephalopathy
